# dorsal spinal cord development

Organism: Danio rerio
Source: Gene Ontology annotations
Aspect: biological process
Evidence codes: IBA biological aspect of ancestor; IEA electronic annotation; IMP mutant phenotype; ISS sequence or structural similarity

The process whose specific outcome is the progression of the dorsal region of the spinal cord over time, from its formation to the mature structure. The dorsal region of the mature spinal cord contains neurons that process and relay sensory input.

Genes annotated directly (3):
- draxina (dorsal inhibitory axon guidance protein a): involved in, ISS; IBA; IEA
- draxinb (dorsal inhibitory axon guidance protein b): involved in, IBA
- neurog1 (neurogenin 1): acts upstream of or within, IMP PMID:25179866

Further genes annotated to more specific terms (3):
isl1a, lhx1a, mib1

Identifier: GO:0021516
Parent terms: is a animal gross anatomical part developmental process; part of spinal cord development
Child terms with annotated genes: spinal cord association neuron differentiation (3)
